Organism: Danio rerio
Source: Gene Ontology annotations
Aspect: molecular function
Evidence codes: IBA biological aspect of ancestor

Genes annotated directly (1):
- il7r: enables, IBA

GO term: interleukin-7 receptor activity
Combining with interleukin-7 and transmitting the signal from one side of the membrane to the other to initiate a change in cell activity.
Identifier: GO:0004917
Synonyms: IL-7 receptor activity; IL-7R
Parent terms: is a cytokine receptor activity
